# silver iridophore

Organism: Danio rerio
Source: ZFIN single-gene phenotypes, by affected structure or process
Aspect: zebrafish anatomy

Iridescent iridophore containing silver reflecting platelets.

Genes whose perturbation gives this phenotype (2):
- bs: (absent) bs<two22/two22> ZDB-PUB-130605-17
- pk: (absent) pk<two19/two19> ZDB-PUB-130605-17

Identifier: ZFA:0005152
Parent terms: is a iridophore
